Gene-disease associations from all sources, text mining included, DisGeNET
Organism: Homo sapiens

Acute bilineal leukemia: TLX3
Acute bronchitis: HDAC2, DNAH11, IGHG3, PERCC1
Acute bronchitis and bronchiolitis: CFTR
Acute bronchitis due to respiratory syncytial virus: POSTN
Acute cerebellar ataxia: PRRT2
Acute cerebellar syndrome: TYMS
Acute cerebrovascular disease: ITPR1
Acute cholecystitis without calculus: CRP, TAPBP, VEGFA
Acute coagulopathy: ANGPT2, F2
Acute coccidioidomycosis: IL13
Acute congestive heart failure: AGT, PF4, PTPN6, NR0B2
Acute conjunctivitis: SMN1, SMN2, PLD3
Acute contagious conjunctivitis: TYR
Acute coronary insufficiency: REN
Acute demyelinating polyneuropathy: PMP22
Acute depression: SLC6A4, TPH1
Acute dermatitis: TSLP, MPO, XRCC1
Acute diarrhea: PITX1, TAPBP, LAT2, NPL
Acute disease of cardiovascular system: CST3, FABP4
Acute disseminated encephalitis: BDNF, BDNF-AS
Acute disseminated encephalitis and encephalomyelitis (ADEM): MAP3K8, SULT1E1, NCF1
Acute disseminated intravascular coagulation: EGFR
Acute diverticulitis: CRP, SERPINA1, SLC6A4, PHOX2B, MAPK8IP2
Acute dyspnea: ADM, AVP, FGF23, COL18A1
Acute dystonia: CYP2D6, DRD2, SLC39A14, SLC19A3
Acute eczema: IL17A, IL23A
Acute edema: SERPING1, KNG1
Acute endocarditis: IL3
Acute enterocolitis: SIGIRR
Acute episodes of neuropathic symptoms: CPOX, HMBS, SCN9A, SCN1A-AS1
Acute esophagitis: FGF7
Acute exacerbation of chronic obstructive bronchitis: PIK3CA, PIK3CB, PIK3CD, PIK3CG, CDKN2B-AS1
Acute fatty liver of pregnancy: HADHA, F2, F3, LNPEP, PGF
Acute febrile illness: CRP, HDGFL2
Acute follicular conjunctivitis: PLD3
Acute fulminant hepatitis: TLR2, BABAM2
Acute gastrointestinal hemorrhage: CYP2C8, CYP2C9
Acute haemolytic anaemia: G6PD, PPARA, UGT1A
Acute hematogenous osteomyelitis: CRP, STAT4
Acute hemorrhagic ulcer of rectum: ALB
